Organism: Homo sapiens
Source: MSigDB 2026.2.Hs, GO cellular component

Members (7):
- SRSF2 (serine and arginine rich splicing factor 2)
- NUFIP1 (nuclear FMR1 interacting protein 1)
- DHX9 (DExH-box helicase 9)
- SMARCA4 (SWI/SNF related BAF chromatin remodeling complex subunit ATPase 4)
- TARDBP (TAR DNA binding protein)
- TRIM24 (tripartite motif containing 24)
- CPSF6 (cleavage and polyadenylation specific factor 6)

Gene set: GOCC_PERICHROMATIN_FIBRILS
perichromatin fibrils
Exact source: GO:0005726
